# pyrimethamine

Organism: Homo sapiens
Source: DSigDB
Evidence: PubChem bioassay activity

Targets (16):
- AR (androgen receptor): Potency 4.2163 uM; Ratio Potency (uM) 5.35378 uM; Potency 39.4861 uM; Potency 49.2994 uM
- CYP19A1 (cytochrome P450 family 19 subfamily A member 1): Potency 55.3148 uM
- CYP1A2 (cytochrome P450 family 1 subfamily A member 2)
- EPAS1 (endothelial PAS domain protein 1)
- ESR1 (estrogen receptor 1): Potency 23.7101 uM; ER Potency (uM) 26.6032 uM
- HIF1A (hypoxia inducible factor 1 subunit alpha)
- IDH1 (isocitrate dehydrogenase (NADP(+)) 1): Potency 0.8199 uM; Potency 3.1623 uM
- JAK2 (Janus kinase 2)
- MDM2 (MDM2 proto-oncogene)
- MDM4 (MDM4 regulator of p53)
- MRGPRX1 (MAS related GPR family member X1)
- NFE2L2 (NFE2 like bZIP transcription factor 2): Ratio Potency (uM) 8.1191 uM
- NFKB1 (nuclear factor kappa B subunit 1)
- RELA (RELA proto-oncogene, NF-kB subunit)
- TDP1 (tyrosyl-DNA phosphodiesterase 1): Potency 0.2818 uM; Potency 0.4611 uM; Potency 0.5309 uM; Potency 0.6513 uM
- TNFRSF10B (TNF receptor superfamily member 10b)
